Organism: Homo sapiens
Source: CellMarker 2.0
Tissue: Stomach
Condition: Gastric Cancer

Marker genes (26):
- GATA3 (GATA binding protein 3): experiment (PMID 34054812)
- ADCY1 (adenylate cyclase 1): experiment (PMID 34054812)
- GSTA4 (glutathione S-transferase alpha 4): experiment (PMID 34054812)
- LIMA1 (LIM domain and actin binding 1): experiment (PMID 34054812)
- HELLS (helicase, lymphoid specific): experiment (PMID 34054812)
- IL26 (interleukin 26): experiment (PMID 34054812)
- ANK1 (ankyrin 1): experiment (PMID 34054812)
- NEIL3 (nei like DNA glycosylase 3): experiment (PMID 34054812)
- PHEX (phosphate regulating endopeptidase X-linked): experiment (PMID 34054812)
- CENPF (centromere protein F): experiment (PMID 34054812)
- DHFR (dihydrofolate reductase): experiment (PMID 34054812)
- CDC7 (cell division cycle 7): experiment (PMID 34054812)
- MB (myoglobin): experiment (PMID 34054812)
- SNRPD1 (small nuclear ribonucleoprotein D1 polypeptide): experiment (PMID 34054812)
- LAIR2 (leukocyte associated immunoglobulin like receptor 2): experiment (PMID 34054812)
- PMCH (pro-melanin concentrating hormone): experiment (PMID 34054812)
- AHI1 (Abelson helper integration site 1): experiment (PMID 34054812)
- BIRC5 (baculoviral IAP repeat containing 5): experiment (PMID 34054812)
- SLC39A14 (solute carrier family 39 member 14): experiment (PMID 34054812)
- WDHD1 (WD repeat and HMG-box DNA binding protein 1): experiment (PMID 34054812)
- MICAL2 (microtubule associated monooxygenase, calponin and LIM domain containing 2): experiment (PMID 34054812)
- EVI5 (ecotropic viral integration site 5): experiment (PMID 34054812)
- SMAD2 (SMAD family member 2): experiment (PMID 34054812)
- CXCR6 (C-X-C motif chemokine receptor 6): experiment (PMID 34054812)
- CDC25C (cell division cycle 25C): experiment (PMID 34054812)
- PTGIS (prostaglandin I2 synthase): experiment (PMID 34054812)

Cell type: T helper 2(Th2) cell, Stomach, Gastric Cancer
Cell Ontology: CL:0000546
Papers: Immune Landscape of Gastric Carcinoma Tumor Microenvironment Identifies a Peritoneal Relapse Relevant Immune Signature. Frontiers in immunology 2021 (PMID 34054812)
